Organism: Caenorhabditis elegans
Source: Alliance of Genome Resources curated wild-type expression

Genes expressed here (3):
- egl-44 (TEA domain-containing protein;Transcription enhancer factor-like protein egl-44): (Nematoda Life Stage, in situ reporter) PMID:23946438
- mcm-4 (DNA replication licensing factor mcm-4): (Nematoda Life Stage, immunohistochemistry) PMID:21146520
- pig-1 (Maternal embryonic leucine zipper kinase): (Nematoda Life Stage, in situ reporter) PMID:23267054

Structure: Q lineage cell
A cell that is QL or QR blast cell or is a lineal descendant of QL or QR.
Identifier: WBbt:0008593
Parent terms: is a Cell
